glutathione transmembrane transport
Bos taurus, Gene Ontology annotations

A process in which glutathione is transported across a membrane.

Identifier: GO:0034775
Synonyms: glutathione membrane transport; transmembrane glutathione transport
Parent terms: is a glutathione transport; is a tripeptide transmembrane transport
Child terms with annotated genes: glutathione import into mitochondrion (1)
Aspect: biological process
Evidence codes: IBA biological aspect of ancestor; IEA electronic annotation

Genes annotated directly (4):
- GJA1 (gap junction protein alpha 1): involved in, IEA
- ABCC5 (ATP binding cassette subfamily C member 5): involved in, IEA
- SLC25A40 (solute carrier family 25, member 40): involved in, IEA
- ABCC1 (ATP binding cassette subfamily C member 1): involved in, IBA

Further genes annotated to more specific terms (1):
- SLC25A39 (solute carrier family 25 member 39)
